# KEGG_MEDICUS_ENV_FACTOR_BPA_TO_RAS_ERK_SIGNALING_PATHWAY

Organism: Homo sapiens
Source: MSigDB 2026.2.Hs, KEGG MEDICUS pathways

Pathway Definition from KEGG: BPA -> ESR1/2 -> SRC -> RAS -> RAF -> MEK -> ERK. BPA to RAS-ERK signaling pathway. Pathway ID: N01352. Pathway type: Env factor. Pathway class: nt06210 ERK signaling (cancer).

Members (13):
ARAF BRAF ESR1 ESR2 HRAS KRAS MAP2K1 MAP2K2 MAPK1 MAPK3 NRAS RAF1 SRC

Exact source: N01352
